GO term: phosphatidylglycerol biosynthetic process
Species: Arabidopsis thaliana
Database: Gene Ontology annotations
Description: The chemical reactions and pathways resulting in the formation of phosphatidylglycerols, any of a class of phospholipids in which the phosphatidyl group is esterified to the hydroxyl group of glycerol.
Identifier: GO:0006655
Synonyms: phosphatidylglycerol anabolism; phosphatidylglycerol biosynthesis; phosphatidylglycerol formation; phosphatidylglycerol synthesis
Parent terms: is a phosphatidylglycerol metabolic process; is a glycerophospholipid biosynthetic process
Child terms with annotated genes: cardiolipin biosynthetic process (2)
Aspect: biological process
Evidence codes: IBA biological aspect of ancestor; IEA electronic annotation; IMP mutant phenotype

Genes annotated directly (9):
- AT2G35680 (Phosphotyrosine protein phosphatases superfamily protein): involved in, IEA
- AT3G58830 (haloacid dehalogenase (HAD) superfamily protein): acts upstream of or within, IMP PMID:29476828 | involved in, IEA
- AT5G56610 (Phosphotyrosine protein phosphatases superfamily protein): involved in, IEA
- ATS1: acts upstream of or within, IMP PMID:16774646 | involved in, IBA
- ATS2 (Phospholipid/glycerol acyltransferase family protein): acts upstream of or within, IMP PMID:16774646
- CDS4 (cytidinediphosphate diacylglycerol synthase 4): involved in, IMP PMID:20442275; IBA
- CDS5 (cytidinediphosphate diacylglycerol synthase 5): involved in, IMP PMID:20442275; IBA
- PGP1 (phosphatidylglycerolphosphate synthase 1): involved in, IMP PMID:24632290; IMP PMID:27047516; IEA
- PGPS2 (phosphatidylglycerolphosphate synthase 2): involved in, IMP PMID:24632290; IEA

Further genes annotated to more specific terms (2):
AT3G47630, CLS
